Organism: Homo sapiens
Source: GeneSigDB
Tissue: Stomach
Study organism: Human
Platform: Custom Oligo Array
Source paper: PMID 20012501, Table21

Genes (19):
CTF1 PROK1 RNF186 CKB GDNF STRBP CYP2W1 WDR48 ZIC3 GRPEL1 MC5R RPSA C10orf95 LMBR1 ZBTB1 TXN CHCHD3 LTBP3 FIBP

Signature: Stomach_Takeno09_22genes
TABLE 2 Informative 22 genes associated with peritoneal relapse *Ranking was according to absolute value of signal-to-noise ratio **p-Value was calculated by 10 000 random permutation test
